Transcription factor: ZNF436 (zinc finger protein 436)
Species: Homo sapiens
Database: ChEA3, Enrichr query co-occurrence library
Content: the 300 genes that most often appear with the factor in gene lists submitted for enrichment analysis

Co-occurring genes (299):
BHLHE40, EGR1, DDIT4, NCOA3, TRAF3, HHAT, PXDN, SGK1, CTDSP2, DDR2, TXNIP, ARID5B, BTG2, FOS, JUN, TINAGL1, HOOK2, PDPK1, DUSP12, ITM2C, FOSL2, RHOB, ENC1, JUNB, SMIM29,
ID3, PIK3R1, CDKN1A, SERPINB8, DUSP6, LRIG1, ERRFI1, ARRDC3, DPYSL2, KLF4, CCNG2, KLF9, PTP4A3, IGFBP5, POLR1G, MAFB, AURKB, PLK2, LPAR1, SPARC, MEF2C, PLPP3, VEGFA, KLF10, NRP1,
ID1, MLF2, BCL6, SOCS3, CCND2, SMAD3, AHNAK, NFIA, DLEC1, SLC2A1, FN1, PRKCSH, PLPPR3, ATP2B4, PRNP, PLXNA2, GADD45B, TSC22D3, NDRG1, COLEC11, VIM, CCN2, NR2F2, MBNL2, FGFR1,
CD44, DNPEP, TSC22D1, HOOK1, YPEL2, ABCA1, CHD6, VSIG2, ZFP36L1, PIGU, NR4A1, TIMP2, MARCKSL1, PMEPA1, SOX4, ID2, NAV1, SLC38A2, FKBP5, PKN1, KLF6, MEIS2, FZD1, ATF3, HECA,
PGAP3, GSN, ZFP36, EPHA4, RGS2, JAG1, NFIB, ACTA2, NR4A2, CITED2, FBXO32, PFKFB3, TOB1, MRTFA, TRIB2, TUBA1A, CCN1, CYP1B1, IRS2, MYC, CXCR4, MN1, EFNB2, MXI1, GJA1,
COL4A1, IER5, GADD45A, CEBPD, SMAD7, SULF2, GNPDA1, NEDD9, ZEB2, TNC, EGR2, DHRS3, IER3, IFIT3, EMP1, SLC6A6, PDE4D, FZD9, NELL2, IRF2BP2, LGALS3, EPAS1, ABLIM1, FBN1, HEY1,
MELTF, CCND1, GASK1B, IL6ST, LAMC1, DPYSL3, IVNS1ABP, TCEA3, ZFHX3, PHLDA1, KLHL24, EFNA2, SDC3, EFNA1, DDOST, PXMP2, ATXN1, TCF7L2, PRSS23, NFKBIA, HIVEP2, CLU, ANXA2, CELSR1, LGALSL,
IGFBP4, MYCBP2, SLC40A1, B3GNT2, TGFBR3, GLUL, PCDHB16, TIPARP, MGLL, PITRM1, ADM, NFIX, IFIT2, COL5A1, ADGRG1, SORT1, KCTD12, RUNX1, LGALS3BP, MYOF, ANXA1, GBP2, CXCL10, TGFBR2, KITLG,
NREP, PDGFRA, TGFB2, FOXO3, IGFBP3, THBS1, ITPR1, MEIS1, NEDD4L, SERPINE1, SOX9, COL4A2, PPP1R3C, LTBP2, ARRDC4, IRF1, LMO7, FEM1C, SERPINE2, IRS1, TGM2, JUP, CEBPB, CLIC4, WLS,
KIF1B, SEMA3C, ADAMTS1, FOXO1, CXCL12, NID1, MYLIP, WASF2, HSPB1, TGFBI, HMGCS1, PBX1, PTGS2, PDE4DIP, STMN1, NAV2, TEAD1, CAPN2, ATOSA, KDM5B, VCL, SOAT2, FANCA, PTGFRN, NUAK1,
TNFAIP3, OSER1, NR1D2, ST3GAL1, RND3, IGFBP7, CSRNP1, DCN, S100A6, S100A10, PIK3R3, CAV1, TIMP3, TRPS1, MAP1B, ATP1B1, KLF2, SDC4, CRYAB, NPPC, KIAA1217, SLC7A11, SESN2, CAMK2N1, KLF3,
ETS1, CDC42EP3, SYNPO, SERPINF1, POLR1B, CNTN1, SESN1, PGF, SH3PXD2A, BCL2, TANC1, LMNA, TPM1, AKAP12, PRDM1, ACTN1, TUBB2A, MYLK, ZMYND8, PDK4, DUSP5, ZBTB16, GRN, GADD45G
